Organism: Homo sapiens
Source: ChEA3 tissue library, retina
Content: genes co-expressed with the factor in samples of this tissue

Co-expressed genes (300):
ZFP82, TCP11X1, VN2R17P, SATL1, RP11-566K19.5, IQCH, DNAJA1P6, RP11-345E19.2, RNGTTP1, KNCN, GAL3ST1, RP3-388N15.2, GJA10, RP4-801G22.3, TSKS, C16orf46, BAK1P1, RP11-284B18.3, SSX4, SSX4B, NPIPB6, HTR1E, TRIM64, BNIP3P41, DUX4L45,
SOFU1, RPSAP34, CEACAM21, SOHLH1, OR10G1P, RP11-114H24.2, RP11-386M24.1, SLC9A3P2, OR2S1P, TAAR2, PCMTD1P1, RP11-152F13.10, MTND3P5, RP11-56P9.4, ADAM6, CTD-2561J22.1, CHRNA9, RP11-471G13.2, CYP4F62P, HMGB3P17, RP11-216M21.4, REXO1L8P, FKBP4P2, RP11-32B5.2, AP000361.2,
RP11-95P2.4, OR11H2, DPH3P2, TRBV9, IGKV1D-32, BNIP3P32, OR4K5, RASAL3, VN1R7P, RP11-178C3.7, RP11-486M3.2, RP1-215K18.4, B3GNT2P1, MTND4LP22, RP5-964H19.4, TRAV15, DEFB112, ELK1P1, MTCYBP8, SLC20A1P1, RP11-405F3.2, FKBP4P8, OR10J1, CSTP2, CTD-2282P23.1,
RP11-568J23.7, RP11-557C9.3, IGKJ3, HAUS4P1, RP11-758I14.2, RPSAP62, LINC03052, SS18L2P2, CTC-457E21.5, CYP2A7P1, IGHD3-16, OR4R2P, MTND1P33, GPM6BP3, OR10H1, SRRM1P2, IGHV1OR15-9, VN1R4, RP11-341A22.1, RP11-395A23.1, RAB9BP1, RP11-483E23.7, IGHV3-63, RP11-192C21.3, IGLV10-67,
KRTAP4-5, VN1R66P, SYF2P1, RP11-1036E20.7, RP11-483E23.9, RP11-104C4.2, IGLL4P, C19orf84, OR7E5P, RP11-191A15.4, TPSD1, HDGFL1, HMGB3P5, RP11-750I4.2, AP000351.13, ADAM20P3, UBE2V1P11, ERVW-2, RP11-132M7.2, SNRPGP6, OR5G1P, POM121L8P, RP3-455H14.1, OR51A2, CTD-2314B22.2,
RP11-472E5.3, AC106883.1, RP11-322L17.1, GS1-600G8.4, OR5BN2P, RP5-884M20.4, TXNP7, AWAT1, MAPRE1P3, OR10X1, RPS27P5, RP11-459O16.7, MTND3P17, OR2Q1P, OR5D14, RP11-294L11.1, RP4-742C19.12, HSPE1P14, RP11-397G17.1, IGLVIV-66-1, RP11-101K23.1, OR5D18, MTCO2P20, RP11-340M11.1, IGKV1D-33,
RP11-314A15.2, RP11-393B14.2, RP11-132E11.3, OR4A46P, CTD-2117L12.3, OR5H8, GATA1, RP11-416L21.1, RP11-388E23.4, RP11-298E10.1, TTC24, CTD-2319I12.9, OR5F2P, AC016561.1, RP11-613F22.7, TRMT112P1, RP11-72M10.2, TAAR9, RP11-468N14.09, RP1-43O17.1, RP11-10L12.1, OR10H5, OR4C15, RP3-455E7.1, AP000593.6,
FRG2IP, RP11-453N3.7, RP5-937E21.1, RP11-560A7.1, OR8H2, PRKACG, RP11-417L14.1, RP11-259P15.1, RP11-266I3.7, RP11-697E23.1, RPEP2, RP3-428A13.1, GAPDHP27, AKR1C6P, GAPDHP53, ABCD1P3, ARL2BPP7, SDHCP1, RP11-558F24.2, BNIP3P35, AC013269.5, AC007969.4, PDE4DIPP1, OR5AK4P, OR7E46P,
FABP12P1, IGLV2-33, RP11-435I3.1, SNRPGP11, MIPEPP2, RP11-212J19.1, MRPS15P1, CLEC6A, AKAP17BP, NPM1P11, OR1H1P, RP11-547M24.1, RP11-576N17.4, HNRNPA1P65, KRT25, AL662852.1, AL929561.1, BX248413.1, CR388407.1, CR547123.1, CR933783.1, RP11-149F8.4, OR4F5, RP5-836E8.1, CCNB1IP1P3,
IGKV1OR2-2, MARK2P11, REG3G, RP4-633H17.2, RP11-169K19.1, MRPL50P2, CDX2, SPACA5, MTND6P12, OR4A41P, HNRNPA1P71, Z95114.7, ACTBP1, OR10D3, SLC2AXP1, OR8U1, MYO5BP1, KRTAP13-1, RP3-359N14.1, AC004019.10, RPA2P2, HMGB3P27, RP13-278H16.2, OR4X1, SDAD1P4,
OR10P1, SP7, MTND4P31, KRTAP5-3, RP11-490D19.8, MAGEB18, LARP7P4, GPR174, AKR1B1P6, GAPDHP15, NTF6A, ADGRE3, RTL9, POLR3GP2, CBY2, CTSLP4, RP11-955H22.2, ARL2BPP6, RP13-210D15.8, USP24P1, AC008850.3, RP13-644M16.3, SOX18, DUSP5P2, AC136616.1,
PRAMEF20, API5P2, AC019097.7, OR7E105P, SDR42E2, RP1-241P17.7, RP11-88E18.1, BPIFB3, ATP6V0CP2, IGKV5-2, KLF3P2, AC005094.2, HSD3BP1, RP11-548K12.12, UBE2HP1, NF1P10, OR13F1, MTND1P18, MTCO3P22, RP11-343B22.2, RP3-393B19.1, CLDN25, RP3-358H7.1, RPL31P33, IGKJ5

Transcription factor: ZNF17 (zinc finger protein 17)
